Organism: Homo sapiens
Source: ChEA3 tissue library, lymphatic
Content: genes co-expressed with the factor in samples of this tissue

Co-expressed genes (300):
MTBP, GUF1, ACTR8, RGR, COX15, APC, ZNF501, SIKE1, AUNIP, ZNF879, PATE2, ZSCAN25, HMGA1P2, SEC22A, HMGB1P14, INTS4, TRAPPC11, UBA6, VMA21, CEP135, SPRTN, POLH, BRCC3, ACP7, PSEN1,
KIF15, RP1-37M3.8, TRIM32, RP3-468K18.6, MTOR, TBCK, LGSN, FIRRM, TMEM232, SRBD1, IREB2, TGDS, ZW10, KRT18P59, ZNF543, AGGF1P8, RRP8, MED17, IFT88, CMTM1, SUV39H2, ZNF85, TMPPE, CH507-236L23.2, CH507-338C24.2,
SLC18A1, ZNF606, ZNF100, NUP62, LARS2, CCDC160, ZNF180, ZUP1, RAB2B, XRCC2, ZNF33B, WDR36, RMND1, ZNF92, DAOA, DDX31, TCP11L1, RP11-687F6.4, USP37, SEC14L3, TP53BP1, CTD-2522E6.4, LRRTM4, TM4SF20, RP11-99A14.1,
PRR3, ATP5MGL, CMTR2, STK31, GPATCH2, ZNF416, ERCC6L, CPSF2, NUCLEOLINP1, SUN3, WFDC11, HEATR6, AK3P3, PGBD2, NAA15, ZNF79, UTP25, C3orf52, HSP90AA2P, C10orf88, ZNF284, TPR, PRORP, RP11-438J1.1, DPP8,
RP11-3K24.3, SPATA1, ZG16, USP38, ZNF562, CENPI, RP3-340B19.2, RP2, RP11-220I1.4, DNAJC16, ZFP3, KLHL12, FICD, VTI1A, SLC14A2, PIGN, ZIK1, ZNF681, DTD2, TDRD12, INTS2, AC008072.1, ZNF654, PCDHA5, WDR76,
TP53RK, ZNF484, NEU3, MKRN2, DBF4, CCT6B, DCAF13, ZFP28, TEX10, CTD-2349B8.1, CCDC83, DDIAS, BTAF1, RNF121, AC013429.5, RBL1, ECD, FANCM, RP11-167N24.3, RP11-111M22.2, SDAD1, KLC3, TPM3, CCDC62, ZNF141,
RP11-360D2.2, MAP10, SMTNL1, KNOP1P2, RP11-454F8.2, HEATR1, SAMTOR, ZNF24, HNRNPA1P3, CENPS, ANKRD45, POLR3C, SYNRG, UBE3D, DNA2, MRPL30, ZFR, CA6, ZNF407, RAMACL, RP11-545M17.2, RP5-1198O20.5, CLDN20, DYNC1LI1, RPL7AP10,
RP11-631M21.7, ZNF691, AC063976.7, HYAL4, BRPF1, RNF34, ZNF890P, UBR1, SDE2, CTD-2262B20.1, R3HDM2P2, PRMT8, BRAP, WDR53, SRFBP1, CNPY4, VPS33B, CCT6A2P, RP11-572M11.2, ZNF432, SMARCE1P1, USP9YP3, EBLN2, GDPD4, ZNF430,
RP11-30L15.4, ZNF497, LDAH, DDX6, MDH1B, ZNF613, CENPL, MARCKSL1P2, MRPL19, ZNF221, TUT7, RBMY2FP, ZNF292, NDUFB8P2, CHAF1B, PDE12, EEF1E1, ARHGAP42P5, NVL, RP11-401N16.2, ZNF443, UPRT, RPS20P15, CCDC77, SPIN3,
TTF2, WASH4P, EXOC8, RNF223, DLGAP5, RPS15AP10, PPM1D, AF165138.7, RP1-27O5.3, SLC3A1, AC013470.8, RBM28, MAPK6P3, CRYBB2P1, ZNF815P, USP47, PIK3CG, CCT8, RPL7L1P10, GS1-124K5.2, RPE, AP1S3, KDM5B, FAM151B, TDP1,
IGFL2, ZNF790, ZBTB2, TMEM14EP, HSPA13, NPAP1, TCEANC, PRELID3B, G3BP1, SIAH3, ZNF175, RP11-598P20.3, GS1-124K5.10, RNASEH1, ASLP1, CTD-3116E22.6, NAP1L4P1, RFC4, SPC25, HTN3, NFYA, SPICE1, RSPRY1, NEMF, RP11-597D13.7,
GLRA1, WDR7, URGCP-MRPS24, CTD-2561J22.2, SLC5A5, RP5-1000K24.2, MESD, SLF2, AC096949.1, ZNF616, ZNF726, AL596220.1, TBK1, MTHFD1P1, FOXL2NB, TBC1D29P, SPATA21, RIC8B, WDHD1, HYKK, NECAP1, RP11-96O20.4, VPS41, BBS12, ICE2

Transcription factor: ZKSCAN5 (zinc finger with KRAB and SCAN domains 5)
